Disease: leukoencephalopathy with vanishing white matter 5
Species: Xenopus laevis
Database: Alliance of Genome Resources disease annotations
Description: A leukoencephalopathy with vanishing white matter that has material basis in homozygous or compound heterozygous mutation in the EIF2B5 gene on chromosome 3q27.
Identifier: DOID:0070367
Synonyms: CLE; Cree leukoencephalopathy; VWM5
Parent terms: is a leukoencephalopathy with vanishing white matter
Evidence codes: IEA electronic annotation

Associated genes (1):
- eif2b5.S (eukaryotic translation initiation factor 2B subunit epsilon S homeolog): implicated via orthology, IEA based on EIF2B5 (Hsa)
